GO term: growth plate cartilage chondrocyte proliferation
Species: Macaca mulatta
Database: Gene Ontology annotations
Description: The multiplication or reproduction of chondrocytes in a growing endochondral bone, resulting in the expansion of a cell population.
Identifier: GO:0003419
Parent terms: is a cell population proliferation; part of growth plate cartilage development
Aspect: biological process
Evidence codes: IEA electronic annotation

Genes annotated directly (3):
- ATF2 (activating transcription factor 2): involved in, IEA
- CER1 (cerberus 1, DAN family BMP antagonist): involved in, IEA
- NPPC (natriuretic peptide C): involved in, IEA
